Set: Hypersensitivity
Species: Homo sapiens
Database: Harmonizome dataset HuGE Navigator Gene-Phenotype Associations
Description: An immune system disease that is an exaggerated immune response to allergens, such as insect venom, dust mites, pollen, pet dander, drugs or some foods. (Human Disease Ontology, DOID_1205)
Set type: phenotype
Association: gene-phenotype associations by automated GWAS curation
Measurement: genetic association by text-mining

Genes (200):
TERT COLEC11 RNASE2 CCDC26 FOXA1 PLCL1 CCR5 AHR RTEL1-TNFRSF6B VIP FCER1G PLAU IL33 GSTP1 IL13RA2 ACP1 FCGR2C PHF11 IFNG ADAM33 MMP2 MS4A2 BCAP29 IL2 PDE2A
MPO LTA TLR1 TPSAB1 GSTA1 CHIT1 FCGR1BP HDC LPP IL18 NOX3 TLR2 CDKN2A PTPRE FANK1 SPP1 CXCL8 SCGB3A2 CCL3L1 IFNL3 CSF2 CD86 TLR3 TPSB2 IL15
CD14 GSTM3 HLA-G ADH1B NAT1 IL18R1 LY96 CTLA4 TNF FADS1 ARG2 FCGR3A TBXA2R DOCK1 SULT1A1 CYP1A1 ARG1 IRAK4 DPP10 IL6 SMAD3 GSTM1 MBL2 CDKN2B CYP24A1
HCP5 NPSR1-AS1 CMA1 IL4 FCGR2B FNDC3A ICOS RNASE3 LPA ADA FLG STAT6 KIF3A TLR4 MICA COL6A5 TTC6 ACKR1 CES2 HLA-DQA2 FCER1A TLR9 MMP9 FGF1 CDKN2B-AS1
SOCS1 NOD1 TGFB1 PHLDB1 HLA-DQB1 ADCY2 FCGR2A FADS2 CSF2RB TRAF6 TAP2 CYSLTR1 PTGS2 EGFR CLEC2D NPSR1 CCL5 PGAP3 LTC4S NAT2 HLA-DPA1 IL9 TIMELESS IL33R CCL2
IL13RA1 TLR5 SERPINA3 SERPINA1 SETDB2 HLA-DPB1 GSDMB ICAM1 IL2RB IL16 IRF1 IL10 SLC25A46 EZR CYFIP2 NFATC2 NOS1 C5AR1 RTEL1 SPRR2B GSTO2 IFNGR1 CFTR HLA-B ADRB2
TNC MCM6 EMSY TLR10 SMPD1 PTPRD ADAM8 TAP1 RORA GCLC HLA-A ADAD1 PDE11A FCGR3B ITGB3 MYC NR3C1 IGHG1 ORMDL3 SCGB1A1 ALOX5AP HLA-DRB1 PTGER4 NOS3 IL12B
IL13 CYP2C9 MYD88 TBX21 DNAH5 HLA-C IL4R IL3 BDNF HLA-DQA1 C3 NOD2 ALDH2 SNX9 GSTT1 ADGRA1 TLR6 RCBTB1 LTA4H SPINK5 IL10RA GATA3 PDE4B IL1B MRPL4
